peroxisome fission
Nakaseomyces glabratus CBS 138, Gene Ontology annotations

The division of a mature peroxisome within a cell to form two or more separate peroxisome compartments.

Identifier: GO:0016559
Synonyms: peroxisome division; peroxisome proliferation
Parent terms: is a organelle fission; part of peroxisome organization
Aspect: biological process
Evidence codes: ISO sequence orthology

Genes annotated directly (1):
- PEX11 (Pex11p): acts upstream of or within, ISO PMID:16978390
